Relations of Homo sapiens TRPV3 in curated interaction databases, through Pathway Commons

TRPV3 interacts with AKAP5 (BioGRID) [PMID 18701070]; C1orf43 (BioGRID) [PMID 33961781]; MMP15 (BioGRID) [PMID 33961781]; NAT8L (BioGRID) [PMID 33961781]; RNF181 (BioGRID) [PMID 33961781]; TUBA1A (IntAct) [PMID 27291054]; TUBB3 (IntAct) [PMID 27291054]; ULBP3 (BioGRID) [PMID 33961781].